microRNA set: ATP13A3
Species: Homo sapiens
Database: miEAA, NPInter mature

microRNAs (150):
hsa-miR-101-3p hsa-miR-103a-2-5p hsa-miR-105-3p hsa-miR-107 hsa-miR-1200 hsa-miR-1224-3p hsa-miR-1245a hsa-miR-1251-5p hsa-miR-1253 hsa-miR-1260a hsa-miR-1260b hsa-miR-1270 hsa-miR-1283 hsa-miR-1286 hsa-miR-129-2-3p hsa-miR-133a-3p hsa-miR-133b hsa-miR-135a-3p hsa-miR-139-3p hsa-miR-142-3p hsa-miR-143-3p hsa-miR-145-3p hsa-miR-148a-3p hsa-miR-151a-3p hsa-miR-153-3p
hsa-miR-155-3p hsa-miR-15a-3p hsa-miR-15b-3p hsa-miR-15b-5p hsa-miR-16-1-3p hsa-miR-16-2-3p hsa-miR-181d-5p hsa-miR-182-3p hsa-miR-183-3p hsa-miR-186-3p hsa-miR-187-3p hsa-miR-190a-5p hsa-miR-190b-5p hsa-miR-194-5p hsa-miR-195-3p hsa-miR-196b-3p hsa-miR-199a-5p hsa-miR-199b-5p hsa-miR-200a-3p hsa-miR-200b-3p hsa-miR-203a-3p hsa-miR-208a-3p hsa-miR-208b-3p hsa-miR-21-3p hsa-miR-2110
hsa-miR-214-5p hsa-miR-216a-3p hsa-miR-218-1-3p hsa-miR-223-3p hsa-miR-2278 hsa-miR-27a-3p hsa-miR-27b-3p hsa-miR-296-3p hsa-miR-29a-5p hsa-miR-29b-2-5p hsa-miR-301a-3p hsa-miR-301b-3p hsa-miR-302a-3p hsa-miR-302b-3p hsa-miR-302d-3p hsa-miR-3074-3p hsa-miR-3120-3p hsa-miR-3121-3p hsa-miR-3143 hsa-miR-3145-3p hsa-miR-3147 hsa-miR-3163 hsa-miR-3167 hsa-miR-3185 hsa-miR-32-3p
hsa-miR-3200-3p hsa-miR-323a-3p hsa-miR-330-3p hsa-miR-33a-3p hsa-miR-340-3p hsa-miR-34a-3p hsa-miR-34b-3p hsa-miR-34c-5p hsa-miR-365a-3p hsa-miR-365b-3p hsa-miR-369-3p hsa-miR-371a-3p hsa-miR-373-3p hsa-miR-374c-5p hsa-miR-379-3p hsa-miR-380-3p hsa-miR-384 hsa-miR-411-3p hsa-miR-424-3p hsa-miR-424-5p hsa-miR-4264 hsa-miR-4275 hsa-miR-4282 hsa-miR-4291 hsa-miR-448
hsa-miR-449a hsa-miR-449b-3p hsa-miR-449c-3p hsa-miR-452-3p hsa-miR-454-3p hsa-miR-455-3p hsa-miR-466 hsa-miR-493-3p hsa-miR-497-3p hsa-miR-499a-3p hsa-miR-503-3p hsa-miR-505-3p hsa-miR-513a-3p hsa-miR-517-5p hsa-miR-5195-3p hsa-miR-526b-3p hsa-miR-532-3p hsa-miR-543 hsa-miR-545-3p hsa-miR-548a-3p hsa-miR-548c-3p hsa-miR-548d-3p hsa-miR-548e-3p hsa-miR-548f-3p hsa-miR-548g-3p
hsa-miR-548n hsa-miR-548t-5p hsa-miR-548x-3p hsa-miR-556-3p hsa-miR-5590-3p hsa-miR-561-3p hsa-miR-576-3p hsa-miR-578 hsa-miR-589-3p hsa-miR-590-3p hsa-miR-607 hsa-miR-616-3p hsa-miR-618 hsa-miR-620 hsa-miR-655-3p hsa-miR-656-3p hsa-miR-664a-3p hsa-miR-670-5p hsa-miR-675-3p hsa-miR-6835-3p hsa-miR-6838-5p hsa-miR-7-2-3p hsa-miR-9-5p hsa-miR-935 hsa-miR-944
